NCOA5 (Homo sapiens): relations recorded in curated interaction databases

NCOA5 interacts with ACOT7 (BioGRID) [PMID 32296183]; AIFM1 (IntAct/BioGRID) [PMID 30021884]; AIM2 (IntAct/BioGRID) [PMID 25665578]; ALG13 (BioGRID) [PMID 29395067]; AMZ2 (BioGRID) [PMID 26186194]; ANAPC15 (BioGRID) [PMID 33961781]; ARGLU1 (IntAct) [PMID 30698747]; ATF1 (BioGRID) [PMID 35271311]; ATG101 (BioGRID) [PMID 35271311]; ATG13 (BioGRID) [PMID 35271311]; ATOSB (BioGRID) [PMID 32296183]; B9D2 (IntAct/BioGRID) [PMID 26638075]; BIRC3 (BioGRID) [PMID 30948266]; BMI1 (IntAct/BioGRID) [PMID 24457600, 34316702]; BRD4 (BioGRID) [PMID 32416067]; BSG (BioGRID) [PMID 34709727]; CCDC57 (BioGRID) [PMID 32296183]; CDC37 (IntAct/BioGRID) [PMID 21900206]; CELF1 (BioGRID) [PMID 29395067]; CEP135 (BioGRID) [PMID 22939629]; CHD3 (BioGRID) [PMID 28977666]; CHD4 (BioGRID) [PMID 28977666]; CIT (BioGRID) [PMID 31586073]; CLK2 (IntAct/BioGRID) [PMID 28514442, 33961781]; CPSF6 (BioGRID) [PMID 35271311].
NCOA5 interacts with CUL7 (BioGRID) [PMID 24711643]; DCPS (BioGRID) [PMID 29478914]; DDB1 (BioGRID) [PMID 22939629]; DHX40 (BioGRID) [PMID 34079125]; DISC1 (IntAct) [PMID 31413325]; DLST (IntAct/BioGRID) [PMID 29128334]; DOT1L (BioGRID) [PMID 35850772]; DTX2 (BioGRID) [PMID 35198878]; DYNC1H1 (BioGRID) [PMID 22939629]; E2F4 (BioGRID) [PMID 35253629]; EIF2S1 (BioGRID) [PMID 22939629]; EIF4B (BioGRID) [PMID 33961781]; ELAVL1 (BioGRID) [PMID 29395067]; ESR1 (IntAct) [PMID 11113208]; FAN1 (IntAct/BioGRID) [PMID 26496610]; FANCD2 (BioGRID) [PMID 31180492]; FUS (BioGRID) [PMID 35271311]; GALC (IntAct/BioGRID) [PMID 26186194, 28514442, 33961781]; GORASP2 (BioGRID) [PMID 32296183]; H4C1 (BioGRID) [PMID 30804502]; H4C11 (BioGRID) [PMID 30804502]; H4C12 (BioGRID) [PMID 30804502]; H4C13 (BioGRID) [PMID 30804502]; H4C14 (BioGRID) [PMID 30804502]; H4C15 (BioGRID) [PMID 30804502].
NCOA5 interacts with H4C16 (BioGRID) [PMID 30804502]; H4C2 (BioGRID) [PMID 30804502]; H4C3 (BioGRID) [PMID 30804502]; H4C4 (BioGRID) [PMID 30804502]; H4C5 (BioGRID) [PMID 30804502]; H4C6 (BioGRID) [PMID 30804502]; H4C8 (BioGRID) [PMID 30804502]; H4C9 (BioGRID) [PMID 30804502]; HECW2 (BioGRID) [PMID 24163370]; HNF4A (BIND) [PMID 14988562]; HNRNPA1 (IntAct/BioGRID) [PMID 26496610, 34079125]; HNRNPC (BioGRID) [PMID 33961781]; HTATIP2 (IntAct/BioGRID/HPRD) [PMID 15073177, 28514442, 33961781]; IFI27L1 (BioGRID) [PMID 33961781]; JPH3 (BioGRID) [PMID 33961781]; KANK2 (BioGRID) [PMID 32296183]; KHDRBS1 (IntAct) [PMID 31413325]; KHDRBS2 (BioGRID) [PMID 25416956, 32296183]; KHDRBS3 (BioGRID) [PMID 25416956]; LARP4B (BioGRID) [PMID 33961781]; LINC02910 (BioGRID) [PMID 33961781]; LRRC4C (IntAct/BioGRID) [PMID 28514442, 33961781]; MAP1LC3A (IntAct) [PMID 20562859]; MAP1LC3B (IntAct) [PMID 20562859]; MAPT (IntAct) [PMID 35063084].
NCOA5 interacts with MATR3 (IntAct/BioGRID) [PMID 26496610, 29884807]; MEIG1 (BioGRID) [PMID 32296183]; MOV10 (BioGRID) [PMID 22658674]; MPHOSPH8 (IntAct/BioGRID) [PMID 26496610]; MYC (BioGRID) [PMID 36424410]; NR1D2 (HPRD) [PMID 11113208]; NTAQ1 (IntAct/BioGRID) [PMID 25416956, 31515488, 32296183]; NUDT12 (IntAct/BioGRID) [PMID 26186194, 28514442, 33961781]; NUP35 (BioGRID) [PMID 32344865]; NXF1 (BioGRID) [PMID 22658674, 29395067]; OBSL1 (BioGRID) [PMID 24711643]; OTUB2 (BioGRID) [PMID 30662561]; PABPC5 (BioGRID) [PMID 33961781]; PAIP1 (BioGRID) [PMID 35271311]; PICK1 (BioGRID) [PMID 32296183]; PLEKHA4 (BioGRID) [PMID 31091453]; PPP1CB (IntAct/BioGRID) [PMID 26496610]; PPP1CC (IntAct/BioGRID) [PMID 26496610, 30344098]; PRC1 (BioGRID) [PMID 31586073]; PRKN (BioGRID) [PMID 35509820]; PTBP3 (BioGRID) [PMID 33961781]; PYHIN1 (IntAct/BioGRID) [PMID 25665578, 28077445]; RAB30 (BioGRID) [PMID 32296183]; RAD18 (BioGRID) [PMID 31076518]; RB1 (IntAct) [PMID 34591642].
NCOA5 interacts with RBM14 (BioGRID) [PMID 35271311]; RBM39 (BioGRID) [PMID 28302793]; RBMX (IntAct/BioGRID) [PMID 26186194, 28514442, 33961781]; RRP1B (IntAct) [PMID 20926688]; SFPQ (IntAct/BioGRID) [PMID 28514442, 33961781]; SNRNP40 (BioGRID) [PMID 37689310]; SNRPA (BioGRID) [PMID 35271311]; SNRPB (BioGRID) [PMID 35271311]; SNRPC (BioGRID) [PMID 33961781]; SRRM1 (BioGRID) [PMID 16159877]; SRSF6 (BioGRID) [PMID 33961781]; SRSF7 (BioGRID) [PMID 33961781]; SSRP1 (BioGRID) [PMID 35271311]; SSU72 (IntAct/BioGRID) [PMID 27880917]; SUPT5H (BioGRID) [PMID 29395067]; SYT16 (BioGRID) [PMID 25416956]; TBK1 (BioGRID) [PMID 37506885]; TBRG4 (BioGRID) [PMID 32877691]; TMEM14B (BioGRID) [PMID 33961781]; TMSB4Y (BioGRID) [PMID 33961781]; TNPO3 (BioGRID) [PMID 35271311]; TOP1 (BioGRID) [PMID 35271311]; TPX2 (BioGRID) [PMID 33961781]; TRA2A (IntAct/BioGRID) [PMID 28514442]; TRIM67 (BioGRID) [PMID 36215168].
NCOA5 interacts with TSC22D1 (IntAct/BioGRID) [PMID 21900206]; TSGA10IP (BioGRID) [PMID 32296183]; TWNK (IntAct/BioGRID) [PMID 26496610]; U2AF2 (BioGRID) [PMID 26641092]; UBL5 (BioGRID) [PMID 32296183]; WRAP73 (IntAct) [PMID 26545777]; ZBTB2 (BioGRID) [PMID 33301849]; ZC3H18 (BioGRID) [PMID 29298432]; ZNF326 (BioGRID) [PMID 32296183]; ZRANB1 (BioGRID) [PMID 35944360].